# general transcription initiation factor activity

Organism: Canis lupus familiaris
Source: Gene Ontology annotations
Aspect: molecular function
Evidence codes: IBA biological aspect of ancestor; IEA electronic annotation

A molecular function required for core promoter activity that mediates the assembly of the RNA polymerase holoenzyme at promoter DNA to form the pre-initiation complex (PIC). General transcription factors (GTFs) bind to and open promoter DNA, initiate RNA synthesis and stimulate the escape of the polymerase from the promoter. Not all subunits of the general transcription factor are necessarily present at all promoters to initiate transcription. GTFs act at each promoter, although the exact subunit composition at individual promoters may vary.

Genes annotated directly (4):
- A0A8I3NVB7: enables, IBA
- A0A8I3PPQ0: enables, IBA
- DR1 (down-regulator of transcription 1): enables, IEA
- TBPL1 (TATA-box binding protein like 1): enables, IBA

Further genes annotated to more specific terms (42):
GTF2B, TAF11, TAF5, RRN3, GTF3C2, GTF3C3, TAF5L, GTF2F1, TAF2, SNAPC4, TAF10, GTF3C6, TAF7L, BRF1, CCNH, TBP, SNAPC2, A0A8I3PF49, GTF2H4, GTF2E2, PRRX1, TAF6, SNAPC5, TAF9B, TBPL2,
TAF6L, TAF9, BRF2, TAF1, A0A8I3RZF2, GTF3C1, GTF3C5, TAF4B, A0A8I3NBW8, DRAP1, GTF3C4, GTF2H3, TAF7, GTF2E1, LOC478089, TAF4, GTF2A1

Identifier: GO:0140223
Synonyms: basal transcription factor activity; general transcription factor activity; GTF activity
Parent terms: is a molecular_function
Child terms with annotated genes: RNA polymerase III general transcription initiation factor activity (10); RNA polymerase I general transcription initiation factor activity (1); RNA polymerase II general transcription initiation factor activity (35)
